monoacylglycerol biosynthetic process
Gallus gallus, Gene Ontology annotations

The chemical reactions and pathways resulting in the formation of monoacylglycerol, any ester of glycerol in which any one of its hydroxyl groups has been acylated with a fatty acid, the other being non-esterified.

Identifier: GO:0006640
Synonyms: monoacylglycerol anabolism; monoacylglycerol biosynthesis; monoacylglycerol formation; monoacylglycerol synthesis; monoglyceride biosynthesis; monoglyceride biosynthetic process
Parent terms: is a monoacylglycerol metabolic process; is a acylglycerol biosynthetic process
Aspect: biological process
Evidence codes: IEA electronic annotation

Genes annotated directly (2):
- DGAT2 (diacylglycerol O-acyltransferase 2): involved in, IEA
- PLA2G4A (phospholipase A2 group IVA): involved in, IEA
